# PMC5740759-40246 2017 131 MOESM1 ESM.xlsx-Table S2-HSF1 CanSig Genes-Unnamed 6 HSF1

Organism: Homo sapiens
Source: Enrichr library Rummagene transcription factors
Set type: gene sets mined from supplementary tables of open-access papers
Resource: https://rummagene.com/

Genes (88):
- MIDEAS (mitotic deacetylase associated SANT domain protein)
- ARHGAP45 (Rho GTPase activating protein 45)
- KAT2A (lysine acetyltransferase 2A)
- B4GAT1 (beta-1,4-glucuronyltransferase 1)
- TMEM259 (transmembrane protein 259)
- NAA50 (N-alpha-acetyltransferase 50, NatE catalytic subunit)
- IFT46 (intraflagellar transport 46)
- ACER2 (alkaline ceramidase 2)
- CIPC (CLOCK interacting pacemaker)
- SERPINB8 (serpin family B member 8)
- TRA2B (transformer 2 beta homolog)
- MOB4 (MOB family member 4, phocein)
- MROH6 (maestro heat like repeat family member 6)
- SLX9 (SLX9 ribosome biogenesis factor)
- NSA2 (NSA2 ribosome biogenesis factor)
- KMT2A (lysine methyltransferase 2A)
- TRAPPC9 (trafficking protein particle complex subunit 9)
- COX16 (cytochrome c oxidase assembly factor COX16)
- TIMM21 (translocase of inner mitochondrial membrane 21)
- FMC1-LUC7L2 (FMC1-LUC7L2 readthrough)
- HELQ (helicase, POLQ like)
- UBASH3A (ubiquitin associated and SH3 domain containing A)
- DPAGT1 (dolichyl-phosphate N-acetylglucosaminephosphotransferase 1)
- BRMS1L (BRMS1 like transcriptional repressor)
- ZFP36L2 (ZFP36 like 2 zinc finger CCCH-type)
- SPPL2B (signal peptide peptidase like 2B)
- PLEC (plectin)
- IRF4 (interferon regulatory factor 4)
- RAB34 (RAB34, member RAS oncogene family)
- TRMO (tRNA methyltransferase O)
- DNPH1 (2'-deoxynucleoside 5'-phosphate N-hydrolase 1)
- TEX19 (testis expressed 19)
- TRMT112 (tRNA methyltransferase activator subunit 11-2)
- MAP3K7CL (MAP3K7 C-terminal like)
- COQ8B (coenzyme Q8B)
- CAVIN3 (caveolae associated protein 3)
- FBXO5 (F-box protein 5)
- METTL23 (methyltransferase 23, arginine)
- RAB39A (RAB39A, member RAS oncogene family)
- HRNR (hornerin)
- VPS51 (VPS51 subunit of GARP complex)
- KIZ (kizuna centrosomal protein)
- KMT2B (lysine methyltransferase 2B)
- SELENOW (selenoprotein W)
- FRA10AC1 (FRA10A associated CGG repeat 1)
- CES1P1 (carboxylesterase 1 pseudogene 1)
- NAT8B (N-acetyltransferase 8B (putative, gene/pseudogene))
- NAT8 (N-acetyltransferase 8 (putative))
- NOP2 (NOP2 nucleolar protein)
- SRSF7 (serine and arginine rich splicing factor 7)
- KAT7 (lysine acetyltransferase 7)
- SREK1IP1 (SREK1 interacting protein 1)
- MRPL13 (mitochondrial ribosomal protein L13)
- CWC27 (CWC27 spliceosome associated cyclophilin)
- AK4P3 (adenylate kinase 4 pseudogene 3)
- KDM1A (lysine demethylase 1A)
- KANSL1L (KAT8 regulatory NSL complex subunit 1 like)
- DPCD (deleted in primary ciliary dyskinesia homolog (mouse))
- CALHM2 (calcium homeostasis modulator family member 2)
- PRADC1 (protease associated domain containing 1)
- CHCHD10 (coiled-coil-helix-coiled-coil-helix domain containing 10)
- TMEM222 (transmembrane protein 222)
- ARTN (artemin)
- DCPH1 (damage control phosphatase 1)
- MCU (mitochondrial calcium uniporter)
- DCAF17 (DDB1 and CUL4 associated factor 17)
- KMT2D (lysine methyltransferase 2D)
- B3GNT2 (UDP-GlcNAc:betaGal beta-1,3-N-acetylglucosaminyltransferase 2)
- IPO4 (importin 4)
- MCM2 (minichromosome maintenance complex component 2)
- TECR (trans-2,3-enoyl-CoA reductase)
- UTP11 (UTP11 small subunit processome component)
- AK4 (adenylate kinase 4)
- CES1 (carboxylesterase 1)
- TSACC (TSSK6 activating cochaperone)
- KDF1 (keratinocyte differentiation factor 1)
- RAB43 (RAB43, member RAS oncogene family)
- PPP6R1 (protein phosphatase 6 regulatory subunit 1)
- AK3 (adenylate kinase 3)
- VIPAS39 (VPS33B interacting protein, apical-basolateral polarity regulator, spe-39 homolog)
- EMC1 (ER membrane protein complex subunit 1)
- SARAF (store-operated calcium entry associated regulatory factor)
- FMC1 (formation of mitochondrial complex V assembly factor 1)
- KDM3B (lysine demethylase 3B)
- CGAS (cyclic GMP-AMP synthase)
- ADGRG1 (adhesion G protein-coupled receptor G1)
- TACR1 (tachykinin receptor 1)
- ENGASE (endo-beta-N-acetylglucosaminidase)

Study: PMC5740759
